Salaam Seizures
Homo sapiens, Enrichr library GeDiPNet 2023

Set type: genes associated with a disease
Resource: http://gedipnet.bicnirrh.res.in/

Genes (62):
AIMP1, ANKRD11, B3GALNT2, CACNA1C, CC2D1A, CLIP1, CRADD, CRBN, CRH, DCPS, EDC3, EHMT1, EZR, FBXO31, FERRY3, FMN2, FRRS1L, GRIK2, GRIN2A, HNMT, HSD17B4, KCNQ2, KDM5B, LINS1, LMAN2L,
MAN1B1, MBOAT7, MED23, MED25, METTL23, MTHFS, MTOR, NDST1, NSUN2, PGAP1, PHGDH, PIGC, POMC, PRSS12, PSAT1, RNU4ATAC, RSRC1, SARS1, SCN8A, SETBP1, SLC35A2, SLC45A1, SMARCA2, ST20-MTHFS, ST3GAL3,
STXBP1, TECR, TNIK, TRAPPC9, TSC1, TSC2, TUSC3, UPB1, WARS2, WASHC4, ZC3H14, ZNF292
